Capillary UBERON0001982
Homo sapiens, Enrichr library Azimuth Cell Types 2021

Set type: marker genes of a cell type
Resource: https://azimuth.hubmapconsortium.org/

Genes (13):
- IL7R (interleukin 7 receptor)
- CD81 (CD81 molecule)
- FLNB (filamin B)
- CDH5 (cadherin 5)
- RAMP3 (receptor activity modifying protein 3)
- ATP6V0B (ATPase H+ transporting V0 subunit b)
- BTNL9 (butyrophilin like 9)
- CDC42EP1 (CDC42 effector protein 1)
- PODXL (podocalyxin like)
- EPAS1 (endothelial PAS domain protein 1)
- THBD (thrombomodulin)
- FCN3 (ficolin 3)
- NOSTRIN (nitric oxide synthase trafficking)
